# CYM5181

Organism: Homo sapiens
Source: Probes & Drugs

Targets (4):
- IMPA1 (inositol monophosphatase 1): biochemical pActivity 4.45
- MAPT (microtubule associated protein tau): biochemical pActivity 5.25
- S1PR3 (sphingosine-1-phosphate receptor 3): biochemical pActivity 6.18
- S1PR1 (sphingosine-1-phosphate receptor 1): agonist; biochemical pActivity 8.47; cellular pActivity 8.5
